Organism: Escherichia coli K-12
Source: Gene Ontology annotations
Aspect: biological process
Evidence codes: EXP inferred from experiment

Genes annotated directly (1):
- ghxP (guanine/hypoxanthine transporter GhxP): acts upstream of or within, EXP PMID:24169576

Further genes annotated to more specific terms (7):
adeP adeQ ghxQ uacT xanP xanQ ybbY

GO term: purine nucleobase transport
The directed movement of purine bases, one of the two classes of nitrogen-containing ring compounds found in DNA and RNA, into, out of or within a cell, or between cells, by means of some agent such as a transporter or pore.
Identifier: GO:0006863
Synonyms: purine base transmembrane transport; purine base transport
Parent terms: is a nucleobase transport
Child terms with annotated genes: adenine transport (2); guanine transport (2); hypoxanthine transport (2); xanthine transport (4); purine nucleobase transmembrane transport (4)
